# SMAD protein complex

Organism: Gallus gallus
Source: Gene Ontology annotations
Aspect: cellular component
Evidence codes: ISS sequence or structural similarity

A protein complex that consists of only SMAD proteins; may be homomeric or heteromeric. Heteromeric complexes act as transcription factors while homomeric complexes exist but are transcriptionally inactive. Hetero- versus homotrimerization is largely enthalpy driven.

Genes annotated directly (1):
- SMAD3 (SMAD family member 3): part of, ISS

Further genes annotated to more specific terms (11):
- LOC112530287 (mothers against decapentaplegic homolog 6-like)
- LOC121108244 (mothers against decapentaplegic homolog 4-like)
- LOC769000 (mothers against decapentaplegic homolog 2-like)
- SMAD10 (SMAD family member 10)
- SMAD2 (SMAD family member 2)
- SMAD4 (SMAD family member 4)
- SMAD5 (SMAD family member 5)
- SMAD6 (SMAD family member 6)
- SMAD7 (SMAD family member 7)
- SMAD7B (SMAD family member 7B)
- SMAD9 (SMAD family member 9)

Identifier: GO:0071141
Synonyms: SMAD complex
Parent terms: is a protein-containing complex
Child terms with annotated genes: heteromeric SMAD protein complex (12)
